# response to glucose (GO:0009749)

Organism: Danio rerio
Source: FishEnrichr library GO Biological Process 2018
Set type: genes annotated to a Gene Ontology biological process

Genes (13):
lepr hif1ab gys2 vegfaa gys1 nos2a slc30a8 ache pck2 cdkn1bb cdkn1ba ins pck1
